Organism: Homo sapiens
Source: miEAA, miRPathDB Reactome mature

microRNAs (19):
- hsa-miR-1-5p
- hsa-miR-125a-5p
- hsa-miR-130b-3p
- hsa-miR-133a-3p
- hsa-miR-134-5p
- hsa-miR-145-5p
- hsa-miR-146b-5p
- hsa-miR-193a-3p
- hsa-miR-193a-5p
- hsa-miR-193b-3p
- hsa-miR-199a-5p
- hsa-miR-205-5p
- hsa-miR-206
- hsa-miR-22-3p
- hsa-miR-221-3p
- hsa-miR-222-3p
- hsa-miR-301b-3p
- hsa-miR-378a-3p
- hsa-miR-655-3p

microRNA set: TFAP2 (AP-2) family regulates transcription of growth factors and their receptors
